Relations of Homo sapiens CACNA1D in curated interaction databases, through Pathway Commons

CACNA1D interacts with ACTN2 (IntAct/DIP) [PMID 19815520]; BRK1 (IntAct) [PMID 24439376]; CALB1 (BioGRID) [PMID 17257825]; FGFR2 (HPRD) [PMID 11292657]; JPH3 (BioGRID) [PMID 31461656]; JPH4 (BioGRID) [PMID 31461656]; KCNB1 (BioGRID) [PMID 31663850]; KCNB2 (BioGRID) [PMID 31663850]; KCNN4 (BioGRID) [PMID 31461656]; ONECUT1 (BIND) [PMID 14988562]; PRKN (BioGRID) [PMID 36350063]; RYR2 (BioGRID) [PMID 31461656]; SHANK1 (IntAct) [PMID 30058071]; SHANK3 (IntAct) [PMID 30058071]; STX1A (HPRD) [PMID 10468580]; VIRMA (BioGRID) [PMID 29507755].